Organism: Homo sapiens
Source: Harmonizome dataset Pathway Commons Protein-Protein Interactions
Set type: interacting protein
Association: protein-protein associations from low-throughput or high-throughput protein-protein interaction data
Measurement: association by data aggregation

Genes (28):
PDIA6, MCAM, CD9, TSPAN14, HNF4A, C11orf58, CD63, DAAM1, CD81, PTGFRN, HLA-DRB1, TFRC, ITGB1, NUDT21, ADAM10, ITGA6, MME, ANXA6, TSPAN9, SLC3A2, CD19, IGSF8, IGLL1, GALK1, KCNE3,
HLA-A, ELAVL1, UBC

Set: SLC44A1
solute carrier family 44 (choline transporter), member 1.  (NCBI Entrez Gene Database, 23446)
Link: http://www.ncbi.nlm.nih.gov/gene/23446
